Phenotype: Macrocephaly
Organism: Homo sapiens
Source: Human Phenotype Ontology gene annotations (part 1 of 2)
Occipitofrontal (head) circumference greater than 97th centile compared to appropriate, age matched, sex-matched normal standards. Alternatively, a apparently increased size of the cranium.
Identifier: HP:0000256
Synonyms: Increased size of cranium; Increased size of skull; Large head; Large head circumference; Macrocephalus; Macrocrania
Parent terms: is a Increased head circumference
Child terms with annotated genes: Progressive macrocephaly (6); Relative macrocephaly (76); Macrocephaly at birth (11); Postnatal macrocephaly (10)

Genes with this phenotype in their diseases (426):
- ABCC9: Cantú syndrome (ORPHA:1517, frequent); hypertrichotic osteochondrodysplasia Cantu type (OMIM:239850)
- ACADM: Medium chain acyl-CoA dehydrogenase deficiency (ORPHA:42, occasional)
- ACADVL: Very long chain acyl-CoA dehydrogenase deficiency (ORPHA:26793, very rare)
- ADGRL1: developmental delay, behavioral abnormalities, and neuropsychiatric disorders (OMIM:620065, 4/6)
- ADK (adenosine kinase): adenosine kinase deficiency (OMIM:614300, 5/6)
- AFF2 (ALF transcription elongation factor 2): FRAXE intellectual disability (ORPHA:100973, occasional)
- AGGF1 (angiogenic factor with G-patch and FHA domains 1): Capillary-lymphatic-venous malformation with segmental distribution (ORPHA:90308, occasional)
- AHDC1: AHDC1-related intellectual disability - obstructive sleep apnea - mild dysmorphism syndrome (OMIM:615829, 6/13)
- AKT1: Proteus syndrome (ORPHA:744, occasional); Proteus syndrome (OMIM:176920)
- AKT3 (AKT serine/threonine kinase 3): Megalencephaly-polymicrogyria-postaxial polydactyly-hydrocephalus syndrome (ORPHA:83473, very frequent); Hemimegalencephaly (ORPHA:99802, occasional); megalencephaly-polymicrogyria-polydactyly-hydrocephalus syndrome 2 (OMIM:615937)
- ALDH1A2: diaphragmatic hernia 4, with cardiovascular defects (OMIM:620025, 1/3)
- ALDH3A2: Sjögren-Larsson syndrome (ORPHA:816, very rare)
- ALG13: developmental and epileptic encephalopathy, 36 (OMIM:300884, 1/1)
- ALKBH8: intellectual developmental disorder, autosomal recessive 71 (OMIM:618504, 2/7)
- AMER1 (APC membrane recruitment protein 1): Osteopathia striata-cranial sclerosis syndrome (ORPHA:2780, frequent); osteopathia striata with cranial sclerosis (OMIM:300373)
- ANK3: ANK3-related intellectual disability-sleep disturbance syndrome (ORPHA:356996, occasional)
- ANKH: craniometaphyseal dysplasia, autosomal dominant (OMIM:123000, 5/5)
- ANKRD17: Chopra-Amiel-Gordon syndrome (OMIM:619504, 4/31)
- ANTXR2: Infantile systemic hyalinosis (ORPHA:2176, very frequent)
- AP1S2: X-linked intellectual disability-Dandy-Walker malformation-basal ganglia disease-seizures syndrome (ORPHA:1568, very frequent)
- APC2: intellectual developmental disorder, autosomal recessive 74 (OMIM:617169, 1/1); Sotos syndrome (ORPHA:821, occasional)
- AQP4: megalencephalic leukoencephalopathy with subcortical cysts 4, remitting (OMIM:620448, 2/2)
- ARL6: Bardet-Biedl syndrome 1 (OMIM:209900)
- ARSB: mucopolysaccharidosis type 6 (OMIM:253200, 19/28)
- ASH1L: intellectual developmental disorder, autosomal dominant 52 (OMIM:617796, 1/1)
- ASPA (aspartoacylase): Mild Canavan disease (ORPHA:314918, occasional); Severe Canavan disease (ORPHA:314911, very frequent); Canavan disease (OMIM:271900, 7/12)
- ASXL2: Shashi-Pena syndrome (OMIM:617190, 6/6)
- AXIN1: craniometadiaphyseal osteosclerosis with hip dysplasia (OMIM:620558, 4/4)
- B3GALNT2: Walker-Warburg syndrome (ORPHA:899, frequent)
- B3GLCT: Peters plus syndrome (OMIM:261540, 4/49)
- B4GALT1: B4GALT1-congenital disorder of glycosylation (OMIM:607091, 1/1)
- B4GALT7: Ehlers-Danlos syndrome, spondylodysplastic type, 1 (OMIM:130070); B4GALT7-related spondylodysplastic Ehlers-Danlos syndrome (ORPHA:75496, very frequent)
- B4GAT1: Walker-Warburg syndrome (ORPHA:899, frequent)
- BBS1: Bardet-Biedl syndrome 1 (OMIM:209900)
- BICD2: spinal muscular atrophy, lower extremity-predominant, 2b, prenatal onset, autosomal dominant (OMIM:618291, 1/2)
- BICRA: Coffin-Siris syndrome 12 (OMIM:619325, 1/12)
- BLTP1: Alkuraya-Kucinskas syndrome (OMIM:617822)
- BMP2: 20p12.3 microdeletion syndrome (ORPHA:261295, frequent)
- BMPR1A: Juvenile polyposis of infancy (ORPHA:79076, frequent)
- BRAF: LEOPARD syndrome 3 (OMIM:613707, 1/1); Noonan syndrome 7 (OMIM:613706, 5/5); cardiofaciocutaneous syndrome 1 (OMIM:115150, 7/19); 1 more
- BRWD3: intellectual developmental disorder, X-linked 93 (OMIM:300659, 4/12)
- CACNA1E: developmental and epileptic encephalopathy, 69 (OMIM:618285, very rare)
- CAMK2A: intellectual developmental disorder, autosomal dominant 53 (OMIM:617798, 2/14)
- CAMK2G: intellectual developmental disorder 59 (OMIM:618522)
- CAMTA1: Non-progressive cerebellar ataxia with intellectual disability (ORPHA:314647, very rare); cerebellar dysfunction with variable cognitive and behavioral abnormalities (OMIM:614756, 2/11)
- CC2D2A: Joubert syndrome with hepatic defect (ORPHA:1454, occasional)
- CCDC22: 3C syndrome (ORPHA:7, frequent)
- CCDC28B: Bardet-Biedl syndrome 1 (OMIM:209900)
- CCND2: Megalencephaly-polymicrogyria-postaxial polydactyly-hydrocephalus syndrome (ORPHA:83473, very frequent); megalencephaly-polymicrogyria-polydactyly-hydrocephalus syndrome 3 (OMIM:615938)
- CCNK: intellectual developmental disorder with hypertelorism and distinctive facies (OMIM:618147, 2/4)
- CDC42BPB: Chilton-Okur-Chung neurodevelopmental syndrome (OMIM:619841, 2/14)
- CDCA7: ICF syndrome (ORPHA:2268, frequent)
- CDH2: agenesis of corpus callosum, cardiac, ocular, and genital syndrome (OMIM:618929, 4/8)
- CDKN1C: IMAGe syndrome (OMIM:614732, occasional)
- CDON: Midline interhemispheric variant of holoprosencephaly (ORPHA:93926, occasional); Lobar holoprosencephaly (ORPHA:93924, occasional); Alobar holoprosencephaly (ORPHA:93925, occasional); 1 more
- CHD1: Pilarowski-Bjornsson syndrome (OMIM:617682, 2/5); Intellectual disability-autism-speech apraxia-craniofacial dysmorphism syndrome (ORPHA:529965, occasional)
- CHD3: Snijders Blok-Campeau syndrome (OMIM:618205, 19/31)
- CHD4: Sifrim-Hitz-Weiss syndrome (OMIM:617159, 4/5)
- CHD8: intellectual developmental disorder with autism and macrocephaly (OMIM:615032, 33/46)
- CHRNA7: 15q13.3 microdeletion syndrome (ORPHA:199318, occasional)
- CLCN3: neurodevelopmental disorder with hypotonia and brain abnormalities (OMIM:619512, 1/9)
- CLCN4 (Cl-/H+ antiporter 4): CLCN4-related X-linked intellectual disability syndrome (ORPHA:485350, occasional)
- CLCN7: Autosomal recessive malignant osteopetrosis (ORPHA:667, very frequent); Albers-Schönberg osteopetrosis (ORPHA:53, very frequent)
- CNTNAP2: cortical dysplasia-focal epilepsy syndrome (OMIM:610042, 1/1)
- COL2A1 (collagen type II alpha 1 chain): Kniest dysplasia (ORPHA:485, very rare); Torrance type platyspondylic dysplasia (OMIM:151210)
- COL4A1: Walker-Warburg syndrome (ORPHA:899, frequent)
- CRELD1: Jeffries-Lakhani neurodevelopmental syndrome (OMIM:620771, 2/18)
- CRIPTO: Midline interhemispheric variant of holoprosencephaly (ORPHA:93926, occasional); Lobar holoprosencephaly (ORPHA:93924, occasional); Alobar holoprosencephaly (ORPHA:93925, occasional); 1 more
- CRPPA: Walker-Warburg syndrome (ORPHA:899, frequent); muscular dystrophy-dystroglycanopathy (congenital with brain and eye anomalies), type A, 7 (OMIM:614643)
- CSF1R: brain abnormalities, neurodegeneration, and dysosteosclerosis (OMIM:618476)
- CSGALNACT1: skeletal dysplasia, mild, with joint laxity and advanced bone age (OMIM:618870, 1/2)
- CTNNB1: Osteopathia striata-cranial sclerosis syndrome (ORPHA:2780, frequent)
- CUL4B: X-linked intellectual disability, Cabezas type (ORPHA:85293, frequent)
- CWC27: metaphyseal chondrodysplasia-retinitis pigmentosa syndrome (OMIM:250410, 2/2)
- D2HGDH: D-2-hydroxyglutaric aciduria 1 (OMIM:600721)
- DAG1: Walker-Warburg syndrome (ORPHA:899, frequent); muscular dystrophy-dystroglycanopathy (congenital with brain and eye anomalies), type A9 (OMIM:616538)
- DEAF1: Intellectual disability-epilepsy-extrapyramidal syndrome (ORPHA:468620, occasional)
- DEPDC5: developmental and epileptic encephalopathy 111 (OMIM:620504, 6/7)
- DHCR24: desmosterolosis (OMIM:602398, 1/10); Desmosterolosis (ORPHA:35107, occasional)
- DHRS3: craniosynostosis-scoliosis syndrome (OMIM:621499, 1/9)
- DICER1: global developmental delay - lung cysts - overgrowth - Wilms tumor syndrome (OMIM:618272, 2/2)
- DIS3L2: Perlman syndrome (ORPHA:2849, very frequent)
- DISP1: Midline interhemispheric variant of holoprosencephaly (ORPHA:93926, occasional); Lobar holoprosencephaly (ORPHA:93924, occasional); Alobar holoprosencephaly (ORPHA:93925, occasional); 1 more
- DLL1: Midline interhemispheric variant of holoprosencephaly (ORPHA:93926, occasional); Lobar holoprosencephaly (ORPHA:93924, occasional); Alobar holoprosencephaly (ORPHA:93925, occasional); 2 more
- DLL3: Autosomal recessive spondylocostal dysostosis (ORPHA:2311, occasional)
- DMPK: Congenital-onset Steinert myotonic dystrophy (ORPHA:589821, very frequent)
- DNMT3A: Tatton-Brown-Rahman syndrome (ORPHA:404443, very frequent); Tatton-Brown-Rahman overgrowth syndrome (OMIM:615879, 7/12)
- DNMT3B: ICF syndrome (ORPHA:2268, frequent)
- DOCK6: Adams-Oliver syndrome 2 (OMIM:614219, occasional)
- DPH2: developmental delay with short stature, dysmorphic facial features, and sparse hair 2 (OMIM:620062, 1/3)
- DPYD: Dihydropyrimidine dehydrogenase deficiency (ORPHA:1675, occasional); 1p21.3 microdeletion syndrome (ORPHA:293948, frequent)
- DPYS (dihydropyrimidinase): Dihydropyrimidinuria (ORPHA:38874, occasional)
- DPYSL5 (dihydropyrimidinase like 5): 3C syndrome (ORPHA:7, frequent)
- DST: lethal congenital contracture syndrome 12 (OMIM:621511, 1/1)
- DVL1: autosomal dominant Robinow syndrome 2 (OMIM:616331, 18/18); autosomal dominant Robinow syndrome 1 (OMIM:180700); Autosomal dominant Robinow syndrome (ORPHA:3107, frequent)
- DVL3: Autosomal dominant Robinow syndrome (ORPHA:3107, frequent); autosomal dominant Robinow syndrome 3 (OMIM:616894, 2/4)
- DYNC2H1: Short rib-polydactyly syndrome, Verma-Naumoff type (ORPHA:93271, frequent)
- DYNC2I1: Short rib-polydactyly syndrome, Verma-Naumoff type (ORPHA:93271, frequent); short-rib thoracic dysplasia 8 with or without polydactyly (OMIM:615503)
- DYNC2I2: Short rib-polydactyly syndrome, Verma-Naumoff type (ORPHA:93271, frequent)
- EDN1: Auriculocondylar syndrome (ORPHA:137888, occasional)
- EED (embryonic ectoderm development): Cohen-Gibson syndrome (OMIM:617561, 1/1)
- EIF2B1: leukoencephalopathy with vanishing white matter 1 (OMIM:603896, frequent)
- EIF4A2: neurodevelopmental disorder with hypotonia and speech delay, with or without seizures (OMIM:620455, 1/1)
- EML1: band heterotopia of brain (OMIM:600348, 3/3)
- ERF: craniosynostosis 4 (OMIM:600775, 7/26)
- ERMARD (ER membrane associated RNA degradation): 6q terminal deletion syndrome (ORPHA:75857, occasional)
- ETFA: multiple acyl-CoA dehydrogenase deficiency (OMIM:231680)
- ETFB: multiple acyl-CoA dehydrogenase deficiency (OMIM:231680)
- ETFDH: multiple acyl-CoA dehydrogenase deficiency (OMIM:231680)
- EXT2: seizures-scoliosis-macrocephaly syndrome (OMIM:616682, 4/4); Seizures-scoliosis-macrocephaly syndrome (ORPHA:466926, frequent)
- EZH2: Weaver syndrome (OMIM:277590, 3/3); Weaver syndrome (ORPHA:3447, very frequent)
- FAM111A: autosomal dominant Kenny-Caffey syndrome (OMIM:127000)
- FAM149B1 (family with sequence similarity 149 member B1): Joubert syndrome 36 (OMIM:618763, 1/4)
- FAM177A1: neurodevelopmental disorder with white matter abnormalities and gait disturbance (OMIM:621152, 6/7)
- FAR1: spastic paraparesis-cataracts-speech delay syndrome (OMIM:619338, 2/12)
- FBN1: progeroid and marfanoid aspect-lipodystrophy syndrome (OMIM:616914, 1/1)
- FBXO11: intellectual developmental disorder with dysmorphic facies and behavioral abnormalities (OMIM:618089, 2/20)
- FBXW7: developmental delay, hypotonia, and impaired language (OMIM:620012, 10/35)
- FEM1B: neurodevelopmental disorder with behavioral, ear, and skeletal abnormalities (OMIM:621263, 1/1)
- FGF8: Midline interhemispheric variant of holoprosencephaly (ORPHA:93926, occasional); Lobar holoprosencephaly (ORPHA:93924, occasional); Alobar holoprosencephaly (ORPHA:93925, occasional); 1 more
- FGFR1: Lobar holoprosencephaly (ORPHA:93924, occasional); Encephalocraniocutaneous lipomatosis (ORPHA:2396, frequent); Semilobar holoprosencephaly (ORPHA:220386, occasional)
- FGFR2: Familial scaphocephaly syndrome, McGillivray type (ORPHA:168624, very frequent)
- FGFR3: Muenke syndrome (ORPHA:53271, occasional); hypochondroplasia (OMIM:146000, 1/2); Thanatophoric dysplasia type 1 (ORPHA:1860, very frequent); 7 more
- FIBP: tall stature-intellectual disability-renal anomalies syndrome (OMIM:617107, 1/1); Tall stature-intellectual disability-renal anomalies syndrome (ORPHA:500095, frequent)
- FIG4: Bilateral parasagittal parieto-occipital polymicrogyria (ORPHA:208441, occasional)
- FKRP (fukutin related protein): Walker-Warburg syndrome (ORPHA:899, frequent)
- FKTN: Walker-Warburg syndrome (ORPHA:899, frequent)
- FLI1: Jacobsen syndrome (ORPHA:2308, frequent)
- FLNA: Melnick-Needles syndrome (OMIM:309350, 1/1)
- FMR1: fragile X syndrome (OMIM:300624); Fragile X syndrome (ORPHA:908, frequent)
- FOXH1: Midline interhemispheric variant of holoprosencephaly (ORPHA:93926, occasional); Lobar holoprosencephaly (ORPHA:93924, occasional); Alobar holoprosencephaly (ORPHA:93925, occasional); 1 more
- FOXP1 (forkhead box P1): FOXP1 Syndrome (ORPHA:391372, occasional); intellectual disability-severe speech delay-mild dysmorphism syndrome (OMIM:613670, 2/4)
- FOXP2: 7q31 microdeletion syndrome (ORPHA:251061, occasional)
- FZD2: Autosomal dominant Robinow syndrome (ORPHA:3107, frequent)
- GABBR2: neurodevelopmental disorder with poor language and loss of hand skills (OMIM:617903)
- GAD1: developmental and epileptic encephalopathy 89 (OMIM:619124, 1/11)
- GAN: giant axonal neuropathy 1 (OMIM:256850, 1/1)
- GAS1: Midline interhemispheric variant of holoprosencephaly (ORPHA:93926, occasional); Lobar holoprosencephaly (ORPHA:93924, occasional); Alobar holoprosencephaly (ORPHA:93925, occasional); 1 more
- GCDH: glutaryl-CoA dehydrogenase deficiency (OMIM:231670, 40/60)
- GJA1: craniometaphyseal dysplasia, autosomal recessive (OMIM:218400)
- GLI2: Midline interhemispheric variant of holoprosencephaly (ORPHA:93926, occasional); Lobar holoprosencephaly (ORPHA:93924, occasional); Alobar holoprosencephaly (ORPHA:93925, occasional); 1 more
- GLI3: Greig cephalopolysyndactyly syndrome (ORPHA:380, very frequent); Pallister-Hall syndrome (ORPHA:672, frequent); Acrocallosal syndrome (ORPHA:36, very frequent); 1 more
- GNAI3: auriculocondylar syndrome 1 (OMIM:602483, 10/14); Auriculocondylar syndrome (ORPHA:137888, occasional)
- GNAQ (G protein subunit alpha q): Sturge-Weber syndrome (ORPHA:3205, occasional); Sturge-Weber syndrome (OMIM:185300)
- GNB1: intellectual developmental disorder, autosomal dominant 42 (OMIM:616973, 2/13)
- GNB2: neurodevelopmental disorder with hypotonia and dysmorphic facies (OMIM:619503, 1/1)
- GNE: sialuria (OMIM:269921, 1/3)
- GNS: mucopolysaccharidosis type 3D (OMIM:252940, 1/1)
- GPC3: Simpson-Golabi-Behmel syndrome (ORPHA:373, very frequent); Simpson-Golabi-Behmel syndrome type 1 (OMIM:312870, 2/7)
- GPC4: Simpson-Golabi-Behmel syndrome (ORPHA:373, very frequent); Keipert syndrome (OMIM:301026, 7/10); Keipert syndrome (ORPHA:2662, frequent)
- GPRC5B: megalencephalic leukoencephalopathy with subcortical cysts 3 (OMIM:620447, 3/3)
- GRIA3: X-linked intellectual disability due to GRIA3 mutations (ORPHA:364028, occasional); syndromic X-linked intellectual disability 94 (OMIM:300699, 2/8)
- GUSB: mucopolysaccharidosis type 7 (OMIM:253220, 26/30)
- H1-4: Rahman syndrome (OMIM:617537)
- H3-3A: Bryant-Li-Bhoj neurodevelopmental syndrome 1 (OMIM:619720, 2/33)
- H3-3B: Bryant-Li-Bhoj neurodevelopmental syndrome 2 (OMIM:619721, 2/13)
- HDAC4 (histone deacetylase 4): 2q37 microdeletion syndrome (ORPHA:1001, occasional)
- HDAC6 (histone deacetylase 6): X-linked dominant chondrodysplasia, Chassaing-Lacombe type (OMIM:300863)
- HECTD4: neurodevelopmental disorder with seizures, spasticity, and complete or partial agenesis of the corpus callosum (OMIM:620250, 5/7)
- HECW2 (HECT, C2 and WW domain containing E3 ubiquitin protein ligase 2): neurodevelopmental disorder with hypotonia, seizures, and absent language (OMIM:617268, 1/1)
- HELLS: ICF syndrome (ORPHA:2268, frequent)
- HEPACAM: Macrocephaly-intellectual disability-autism syndrome (ORPHA:210548, very frequent); megalencephalic leukoencephalopathy with subcortical cysts 2A (OMIM:613925, 10/10); megalencephalic leukoencephalopathy with subcortical cysts 2B, remitting, with or without impaired intellectual development (OMIM:613926, 18/18); 1 more
- HERC1: macrocephaly, dysmorphic facies, and psychomotor retardation (OMIM:617011, 2/2); Megalencephaly-severe kyphoscoliosis-overgrowth syndrome (ORPHA:457359, frequent)
- HES7 (hes family bHLH transcription factor 7): Autosomal recessive spondylocostal dysostosis (ORPHA:2311, occasional)
- HEXB: Sandhoff disease (OMIM:268800, 2/5)
- HOXD13 (homeobox D13): Brachydactyly type E (ORPHA:93387, occasional)
- HRAS: Costello syndrome (ORPHA:3071, very frequent); Costello syndrome (OMIM:218040)
- HSD17B4 (hydroxysteroid 17-beta dehydrogenase 4): d-bifunctional protein deficiency (OMIM:261515, 52/77)
- HUWE1 (HECT, UBA and WWE domain containing E3 ubiquitin protein ligase 1): intellectual developmental disorder, X-linked, syndromic, Turner type (OMIM:309590)
- IDH1: Metaphyseal chondromatosis with D-2-hydroxyglutaric aciduria (ORPHA:99646, occasional)
- IDS (iduronate 2-sulfatase): mucopolysaccharidosis type 2 (OMIM:309900, 115/131)
- IDUA: Hurler syndrome (OMIM:607014, 1/1)
- IFT43: cranioectodermal dysplasia 3 (OMIM:614099, 1/2)
- IFT74: Bardet-Biedl syndrome 22 (OMIM:617119, 1/1)
- IFT80: Short rib-polydactyly syndrome, Verma-Naumoff type (ORPHA:93271, frequent)
- IGBP1: Corpus callosum agenesis-intellectual disability-coloboma-micrognathia syndrome (ORPHA:52055, very frequent); corpus callosum, agenesis of, with impaired intellectual development, ocular coloboma, and micrognathia (OMIM:300472, 2/2)
- IHH: Acrocapitofemoral dysplasia (ORPHA:63446, occasional)
- IL6ST: immunodeficiency 94 with autoinflammation and dysmorphic facies (OMIM:619750, 1/1)
- INPP5E: Joubert syndrome 1 (OMIM:213300); Joubert syndrome with hepatic defect (ORPHA:1454, occasional)
- INPPL1 (inositol polyphosphate phosphatase like 1): opsismodysplasia (OMIM:258480, 5/13); Schneckenbecken dysplasia (ORPHA:3144, very frequent); Opsismodysplasia (ORPHA:2746, very frequent)
- JARID2 (jumonji and AT-rich interaction domain containing 2): developmental delay with variable intellectual disability and dysmorphic facies (OMIM:620098, 2/12)
- JKAMP: neurodevelopmental disorder with seizures and impaired intellectual and language development (OMIM:621533, 1/1)
- KCNC2: developmental and epileptic encephalopathy 103 (OMIM:619913, 1/8)
- KCNH1: Zimmermann-Laband syndrome 1 (OMIM:135500, 1/6)
- KCNJ1 (potassium inwardly rectifying channel subfamily J member 1): Bartter disease type 2 (OMIM:241200)
- KCNJ8: Cantú syndrome (ORPHA:1517, frequent)
- KDM1A: palatal anomalies-widely spaced teeth-facial dysmorphism-developmental delay syndrome (OMIM:616728, 1/3); Palatal anomalies-widely spaced teeth-facial dysmorphism-developmental delay syndrome (ORPHA:477993, occasional)
- KDM2B: neurodevelopmental disorder with congenital cardiac defects and variable renal and ocular abnormalities (OMIM:621474, 1/1)
- KDM5C: KDM5C-related syndromic X-linked intellectual disability (ORPHA:85279, occasional); intellectual developmental disorder, X-linked, syndromic, Claes-Jensen type (OMIM:300534, 2/20)
- KDM6B (lysine demethylase 6B): neurodevelopmental disorder with coarse facies and mild distal skeletal abnormalities (OMIM:618505, 5/5)
- KICS2: autosomal recessive intellectual developmental disorder 83 (OMIM:621100, 1/6)
- KIF7: Acrocallosal syndrome (ORPHA:36, very frequent); Multiple epiphyseal dysplasia-macrocephaly-facial dysmorphism syndrome (ORPHA:166024, very frequent); acrocallosal syndrome (OMIM:200990, 25/27); 1 more
- KLLN: Cowden syndrome 4 (OMIM:615107)
- KMT2E (lysine methyltransferase 2E (inactive)): O'Donnell-Luria-Rodan syndrome (OMIM:618512)
- KMT5B: intellectual developmental disorder, autosomal dominant 51 (OMIM:617788, 1/7)
- KPTN: macrocephaly-developmental delay syndrome (OMIM:615637, 9/10); Macrocephaly-developmental delay syndrome (ORPHA:397612, frequent)
- KRAS: oculoectodermal syndrome (OMIM:600268, 1/2); cardiofaciocutaneous syndrome 1 (OMIM:115150, 7/19); Encephalocraniocutaneous lipomatosis (ORPHA:2396, frequent); 2 more
- L1CAM: X-linked hydrocephalus with stenosis of the aqueduct of Sylvius (OMIM:307000); MASA syndrome (OMIM:303350)
- L2HGDH: L-2-hydroxyglutaric aciduria (ORPHA:79314, frequent)
- LAMB1: cobblestone lissencephaly without muscular or ocular involvement (OMIM:615191)
- LARGE1: Walker-Warburg syndrome (ORPHA:899, frequent)
- LBR: Greenberg dysplasia (OMIM:215140, 1/3); Pelger-Huet anomaly (OMIM:169400, 2/11)
- LFNG: Autosomal recessive spondylocostal dysostosis (ORPHA:2311, occasional)
- LRP2: Donnai-Barrow syndrome (ORPHA:2143, frequent); Donnai-Barrow syndrome (OMIM:222448)
- LRP4: sclerosteosis 2 (OMIM:614305)
- LRP5: Osteosclerosis-developmental delay-craniosynostosis syndrome (ORPHA:178377, very frequent)
- LRRC7: autosomal dominant intellectual developmental disorder 77 (OMIM:621415, 2/2)
- MAB21L2: colobomatous microphthalmia-rhizomelic dysplasia syndrome (OMIM:615877, 2/6)
- MACROH2A1: Brachydactyly-elbow wrist dysplasia syndrome (ORPHA:1275, very frequent)
- MAN1B1: Rafiq syndrome (OMIM:614202, 8/12)
- MAN2B1: Alpha-mannosidosis, infantile form (ORPHA:309282, occasional); alpha-mannosidosis (OMIM:248500)
- MAN2C1 (mannosidase alpha class 2C member 1): congenital disorder of deglycosylation 2 (OMIM:619775, 2/6)
- MAP2K1 (mitogen-activated protein kinase kinase 1): cardiofaciocutaneous syndrome 1 (OMIM:115150, 7/19); Cardiofaciocutaneous syndrome (ORPHA:1340, frequent)
- MAP2K2: cardiofaciocutaneous syndrome 1 (OMIM:115150, 7/19); Cardiofaciocutaneous syndrome (ORPHA:1340, frequent)
- MAX: polydactyly-macrocephaly syndrome (OMIM:620712, 2/3)
